# cholesterol-protein transferase activity (GO:0140853)

Organism: Mus musculus
Source: miEAA, GO Annotations indirect mature

microRNAs (11):
- mmu-miR-126a-5p
- mmu-miR-17-5p
- mmu-miR-1912-3p
- mmu-miR-210-3p
- mmu-miR-344d-3p
- mmu-miR-344e-3p
- mmu-miR-410-3p
- mmu-miR-425-5p
- mmu-miR-669a-3-3p
- mmu-miR-669a-3p
- mmu-miR-669o-3p
